# TBX1 (T-box transcription factor 1)

Organism: Homo sapiens
Source: ChEA3 tissue library, colon
Content: genes co-expressed with the factor in samples of this tissue

Co-expressed genes (300):
FLT4, EFEMP1, TIE1, TM4SF18, PIEZO2, AFAP1L1, GPRC5B, RELN, MYCT1, ABCA4, HCRTR1, SLC30A3, PLSCR4, KLHL4, ZNF521, THSD1, CDH5, RHOJ, ROBO4, ERG, TMEM235, RPS6KA2, CASP12, PDE2A, LDB2,
PEAR1, GNG11, GIPC3, NRG3, COL4A2, MYLK2, ANGPT2, RPL13AP5, MMRN1, ECSCR, KCNIP1, ART4, NID1, TSPAN18, BMP6, KDR, FGD5, PLXND1, NTN4, FBXL7, PODXL, DIPK2B, BMX, OTOF, PECAM1,
EXOC6, PDGFB, TAL1, CYP2AC1P, P4HA3, VWFP1, ESM1, ITGB3, CDH13, ELAPOR2, COL4A1, CYB5R3, TGFBR2, SELENON, SHE, OPN1LW, LRRC70, SEMA3G, TDRD10, QRFPR, IL6ST, EXOC3L1, HSPG2, PDPN, LAMP3,
TCF7L1, LRRC32, PCDH12, RP11-599J14.2, ZDHHC14, MYH10, HEY1, VWF, GJA1, MRGPRX4, FOXC2, HYAL2, CDK2AP2P2, AC112198.1, CSGALNACT1, PROX1, KCTD12, CNN3, CALCRL, MOV10L1, ALDH1A1, TIPE3, THBS1, HMGN2P15, SPHK1,
GLRB, EPAS1, GRAPL, GRAP, CAVIN2, KIF17, ANKRD1, CYP26C1, LEPR, BEND3P2, TNFAIP1, CRIM1, A4GALT, CH17-296N19.1, NRN1, GIMAP8, LAMB2, DOCK6, OR1L8, NDRG4, TEK, GALNT18, VIM, SMCO3, HOXD9,
RP11-693N9.2, TCF4, S1PR1, FAR2P2, RP11-101E5.7, ENTREP1, EDN1, HNRNPUP1, MID2, SIRPA, SHROOM4, FZD4, PRCP, HHIP, PPP1R16B, EGFL7, NRP2, FTH1P15, PCDHGB7, LAMA4, CCDC188, DOCK9, CETP, BCL6B, MRPL50P2,
RASIP1, ALPK3, AC255361.1, CD34, ENG, DNAJC5G, ABLIM3, CNTNAP3P2, ARAP3, SHC1, SLC2A12, RP11-51F16.8, APLP2, SRGAP2D, TXNDC5, ADGRL4, TEAD2, ECE1, AC073621.2, RASGRF2, DIPK1B, PXDN, ARHGEF15, SEC14L1, MRC1,
HECW2, EPHB4, GRB10, KANK3, CNTNAP1, SOX18, RP11-1012A1.7, PKHD1L1, NTAN1, SULT1C4, TRPV4, FLI1, HERC2P2, ARHGAP31, HOMER3, PTGER4P2, SDC3, PLA2G4C, ARMCX2, ADGRF5, EDNRB, TMEM255B, ST6GALNAC3, PIP5K1C, GATA2,
RP11-740N7.4, RP11-435F17.3, PXDC1, SEPTIN5, EHD2, HOXD4, RP11-82H13.2, SNCA, COX6A1P2, L3MBTL3, CDK2AP1, PPM1F, UAP1L1, SYNPO, USP13, ZNF541, N4BP3, ANKRD55, WWTR1, SASH1, MPDZ, ZC3H7B, HTR1B, WSB1, RP11-748H22.1,
DNAJB4, ISY1-RAB43, RP11-322E11.6, ADCY4, HMGN2P3, TIMP3, GNAI2, SMYD2, PCDHGA11, DCHS1, CTD-2054N24.1, PCDHGA9, LDOC1, ELK3, NUAK1, ARHGEF28, CARD6, HERC2P3, CTD-3148I10.9, RAB11FIP5, CCDC74A, INKA1, MSMP, AC004837.3, FLRT2,
PSG8, GPIHBP1, VAT1, ARHGAP23, ITPRIP, RGS3, AC009336.19, TSPAN14, TSPAN9, TMEM109, PLBD2, CIMAP1D, ARRB1, CLEC4M, GBGT1, CCM2L, ABCB10P4, ADGRF5P2, LRRC8C, PIR, TRIM54, RIPOR1, PLXNA2, LRRC8A, TNFSF18,
OPN1MW2, MAPK11, PCDHGA4, TMOD2, SRPX, GNA12, PLEKHA3P1, LAYN, SOX17, ITGA5, PCDHGB2, HOXD8, RP11-3J10.7, DYSF, PAPLN, CTD-2224J9.8, MFAP2, MARK4, BACE2, UBE2SP1, PALM2AKAP2, SOX7, PREX2, RP11-142C4.5, NFATC1
